Organism: Homo sapiens
Source: Harmonizome dataset GO Cellular Component Annotations 2023
Set type: cellular component
Association: gene-cellular component associations from curated gene annotations
Measurement: association by literature curation

Genes (42):
- COXFA4 (cytochrome c oxidase associated subunit FA4)
- FOXRED1 (FAD dependent oxidoreductase domain containing 1)
- NDUFA1 (NADH:ubiquinone oxidoreductase subunit A1)
- NDUFA10 (NADH:ubiquinone oxidoreductase subunit A10)
- NDUFA11 (NADH:ubiquinone oxidoreductase subunit A11)
- NDUFA12 (NADH:ubiquinone oxidoreductase subunit A12)
- NDUFA13 (NADH:ubiquinone oxidoreductase subunit A13)
- NDUFA2 (NADH:ubiquinone oxidoreductase subunit A2)
- NDUFA3 (NADH:ubiquinone oxidoreductase subunit A3)
- NDUFA5 (NADH:ubiquinone oxidoreductase subunit A5)
- NDUFA6 (NADH:ubiquinone oxidoreductase subunit A6)
- NDUFA7 (NADH:ubiquinone oxidoreductase subunit A7)
- NDUFA8 (NADH:ubiquinone oxidoreductase subunit A8)
- NDUFA9 (NADH:ubiquinone oxidoreductase subunit A9)
- NDUFAB1 (NADH:ubiquinone oxidoreductase subunit AB1)
- NDUFAF1 (NADH:ubiquinone oxidoreductase complex assembly factor 1)
- NDUFB1 (NADH:ubiquinone oxidoreductase subunit B1)
- NDUFB10 (NADH:ubiquinone oxidoreductase subunit B10)
- NDUFB11 (NADH:ubiquinone oxidoreductase subunit B11)
- NDUFB2 (NADH:ubiquinone oxidoreductase subunit B2)
- NDUFB3 (NADH:ubiquinone oxidoreductase subunit B3)
- NDUFB4 (NADH:ubiquinone oxidoreductase subunit B4)
- NDUFB5 (NADH:ubiquinone oxidoreductase subunit B5)
- NDUFB6 (NADH:ubiquinone oxidoreductase subunit B6)
- NDUFB7 (NADH:ubiquinone oxidoreductase subunit B7)
- NDUFB8 (NADH:ubiquinone oxidoreductase subunit B8)
- NDUFB9 (NADH:ubiquinone oxidoreductase subunit B9)
- NDUFC1 (NADH:ubiquinone oxidoreductase subunit C1)
- NDUFC2 (NADH:ubiquinone oxidoreductase subunit C2)
- NDUFC2-KCTD14 (NDUFC2-KCTD14 readthrough)
- NDUFS1 (NADH:ubiquinone oxidoreductase core subunit S1)
- NDUFS2 (NADH:ubiquinone oxidoreductase core subunit S2)
- NDUFS3 (NADH:ubiquinone oxidoreductase core subunit S3)
- NDUFS4 (NADH:ubiquinone oxidoreductase subunit S4)
- NDUFS5 (NADH:ubiquinone oxidoreductase subunit S5)
- NDUFS6 (NADH:ubiquinone oxidoreductase subunit S6)
- NDUFS7 (NADH:ubiquinone oxidoreductase core subunit S7)
- NDUFS8 (NADH:ubiquinone oxidoreductase core subunit S8)
- NDUFV1 (NADH:ubiquinone oxidoreductase core subunit V1)
- NDUFV2 (NADH:ubiquinone oxidoreductase core subunit V2)
- NDUFV3 (NADH:ubiquinone oxidoreductase subunit V3)
- WDR93 (WD repeat domain 93)

Gene list: mitochondrial respiratory chain complex I
A protein complex located in the mitochondrial inner membrane that forms part of the mitochondrial respiratory chain. It contains about 25 different polypeptide subunits, including NADH dehydrogenase (ubiquinone), flavin mononucleotide and several different iron-sulfur clusters containing non-heme iron. The iron undergoes oxidation-reduction between Fe(II) and Fe(III), and catalyzes proton translocation linked to the oxidation of NADH by ubiquinone. (Gene Ontology, GO_0005747)
Link: http://amigo.geneontology.org/amigo/term/GO:0005747
